# NONHSAG018460

Organism: Homo sapiens
Source: miEAA, NPInter mature

microRNAs (27):
hsa-miR-103a-2-5p, hsa-miR-185-3p, hsa-miR-497-3p, hsa-miR-218-1-3p, hsa-miR-149-3p, hsa-miR-138-2-3p, hsa-miR-4306, hsa-miR-329-3p, hsa-miR-874-3p, hsa-miR-4644, hsa-miR-18b-5p, hsa-miR-490-3p, hsa-miR-4735-5p, hsa-miR-670-5p, hsa-miR-760, hsa-miR-339-5p, hsa-miR-520f-3p, hsa-miR-10b-3p, hsa-miR-3064-3p, hsa-miR-1298-5p, hsa-miR-362-5p, hsa-miR-27b-3p, hsa-miR-6504-3p, hsa-miR-10a-3p, hsa-miR-370-3p,
hsa-miR-18a-3p, hsa-miR-342-3p
